Kinase: GSK3A (glycogen synthase kinase 3 alpha)
Species: Homo sapiens
Database: KEA3, The Kinase Library library
Content: substrates predicted from peptide-array kinase motifs

Predicted substrates (712):
ABCC5, ABL1, ACBD5, ADAT3, ADD1, ADPRS, AFTPH, AGGF1, AHDC1, AHNAK, AHRR, AIDA, AKAP12, AKAP13, AKT1S1, ALPK3, AMFR, AMOTL1, ANAPC1, ANK2, ANKHD1, ANKRD13D, ANKRD34A, ANKZF1, ANO8,
APBA1, APBB1, ARFGEF1, ARHGAP17, ARHGAP21, ARHGAP22, ARHGAP25, ARHGAP27, ARHGAP29, ARHGAP31, ARHGAP39, ARHGAP4, ARHGAP45, ARHGEF17, ARHGEF18, ARHGEF40, ARHGEF5, ARID1A, ARID4A, ASH2L, ATAD2, ATF3, ATXN2L, BABAM1, BAG1,
BAG3, BBC3, BCAR1, BCL2L12, BCL6, BCL9, BCOR, BEGAIN, BIN1, BLTP1, BNIP3L, BRF1, BRSK1, BSN, BTBD1, C2CD2L, C2CD5, CACNA1H, CACNA1S, CALD1, CALML5, CAMSAP2, CAMSAP3, CARD9, CARMIL2,
CASKIN1, CASKIN2, CASP8AP2, CBL, CC2D1A, CCDC137, CCDC187, CCDC86, CCDC88B, CCDC9, CCNB2, CCNF, CDC34, CDC42BPB, CDC42BPG, CDC42EP4, CDC5L, CDCP1, CDHR5, CDK13, CDR2, CECR2, CEP104, CEP164, CEP170,
CEP170B, CEP41, CEP89, CHAMP1, CHD1, CHD3, CHD7, CHD8, CHD9, CIC, CKAP4, CLASP1, CLIC6, CLINT1, CLSPN, CNOT12, CNPY3, COBL, COL12A1, COL14A1, COL1A1, COL7A1, CPSF7, CRAMP1, CRY2,
CTNNA2, CTNNBIP1, CTPS1, CTU1, CUX1, CYREN, DACT3, DAGLA, DBF4, DBN1, DCDC2, DCTN1, DDX20, DDX23, DENND4C, DENR, DLG5, DLGAP1, DMAC1, DMWD, DNAAF2, DNLZ, DNMT3A, DOCK7, DONSON,
DRD4, DROSHA, DSP, E2F3, EGLN1, EIF2AK4, EIF3G, ELL, ELOA, EMILIN1, EOMES, EPB41L1, EPS15, ERBB4, ERI1, ESF1, ESPNL, ESR2, ETV1, ETV6, FAM110B, FAM161A, FAM171A1, FAM193A, FAM193B,
FAM53B, FARP1, FARP2, FAT2, FBRSL1, FES, FGD1, FHDC1, FHIP1B, FKBP15, FLNA, FLNB, FLVCR1, FMN2, FNBP1, FOSL1, FOSL2, FOXK1, FOXK2, FOXL2, FOXN3, FRS2, FSTL3, GAK, GAP43,
GAREM2, GEMIN2, GIT2, GMIP, GNL1, GNL2, GOLGA1, GORASP1, GPATCH2L, GPKOW, GPRIN1, GSE1, GTF3C4, HDAC4, HDAC5, HDLBP, HEATR6, HECTD1, HELZ, HERC2, HIC1, HIP1, HIP1R, HIVEP1, HJURP,
HLTF, HMCES, HMGCS2, HMX2, HNRNPH1, HNRNPH2, HNRNPUL2, HOXC10, HOXD11, HPS4, HRH1, HROB, HSF1, HSH2D, HSPA12B, HYLS1, ICE1, IFT74, IFT88, IGF2BP3, IGFBP3, IKBKG, IL17RA, IL4R, INCENP,
ING1, INO80B, INPP5D, IRF6, IRS1, IRS2, ITPKA, JCAD, JPH1, KAT5, KBTBD11, KCNK5, KCNQ3, KCTD12, KCTD2, KDM2B, KDM6B, KIAA0232, KIAA0319L, KIAA0586, KIAA0930, KIAA1671, KIF13B, KIF14, KIF1A,
KIF22, KIF24, KIFC3, KLC2, KLHDC4, KLHL9, KLRG2, KMT2A, KMT2B, KMT2D, KMT2E, KPNA2, LARP1, LARP4B, LAYN, LCP2, LEMD2, LENG9, LIMD1, LIMK2, LIN37, LMO7, LRATD2, LRFN4, LRP5,
LRP6, LSM11, LSP1, LSR, LURAP1, LYST, MACF1, MAGEA1, MAGEA11, MAGEA4, MAGI3, MAP1A, MAP1B, MAP1S, MAP2, MAP2K2, MAP2K7, MAP3K5, MAP3K6, MAP7D2, MAPK8IP1, MARCKS, MARCKSL1, MARK1, MATR3,
MCF2L, MCM4, MCM5, MCOLN1, MDC1, MDN1, MED12, MED12L, MED13L, MEN1, METAP2, MFF, MFSD2B, MGRN1, MICALL2, MID1, MID2, MIDEAS, MISP, MKI67, MN1, MORF4L2, MPLKIP, MRGBP, MRPL15,
MSANTD4, MTHFSD, MUS81, MYBBP1A, MYBPC2, MYH14, MYO18A, MYO18B, MYO7B, MYO9B, MYOT, MYPN, MYT1, MZF1, NAB2, NARF, NAT10, NCF1, NCKAP5, NCKAP5L, NCOA6, NCOR1, NCOR2, NDUFV1, NECAB2,
NEFH, NEFM, NES, NIPBL, NKAP, NKX2-4, NOM1, NOP56, NOS3, NPRL3, NR3C2, NR4A2, NSFL1C, NSUN2, NUAK1, NUB1, NUCKS1, NUP93, NYAP2, OGFR, OPALIN, OPHN1, OSBPL5, OTUD5, PABPN1,
PACSIN3, PAK4, PAK6, PALB2, PALLD, PALM, PALM2AKAP2, PALMD, PAN2, PARD3, PCDH7, PCIF1, PCLO, PCNT, PDE3B, PDS5B, PDXDC1, PDZD8, PELP1, PER1, PERM1, PGR, PHF10, PHF2, PHIP,
PHLDB1, PHYHIPL, PI4K2A, PI4K2B, PIEZO1, PIK3R6, PIP5KL1, PITPNM1, PKN1, PLCH2, PLEKHA5, PLEKHA6, PLEKHG1, PLEKHO1, PLEKHO2, PLK4, PML, PNPLA2, PNPLA6, POLE4, POLR1F, POLR3B, POM121C, POP1, POU3F2,
PPARGC1A, PPFIA3, PPP1R10, PPP1R16A, PPP1R3G, PPP6R1, PPRC1, PRAG1, PRAM1, PRKCB, PRKCE, PRR11, PRR14, PRR15, PRRC2A, PRRC2B, PRUNE2, PRX, PSTPIP1, PTDSS2, PTPN3, PUM2, PWP1, PWWP2A, PXN,
QSER1, RAB3IL1, RAD23A, RALGAPA1, RALGAPB, RANBP10, RAPH1, RASA4, RASA4B, RASIP1, RBBP6, RBBP8NL, RBM12B, RBM19, RBM20, RBMXL1, RBPJ, RCSD1, REM2, REPIN1, RERE, REV3L, RFTN1, RIF1, RILPL1,
RING1, RIPK3, RNF168, RNF223, ROBO4, RORB, RREB1, RRP1, RRP12, RSAD1, RSF1, RSL1D1, RSRC2, RSRP1, RTEL1, RTN3, RUNX2, RUSC2, RYR2, SAMD11, SAP30, SAP30L, SART1, SBNO1, SCAF1,
SCAF11, SCARF1, SCRIB, SEC31A, SEMA4C, SEMA4F, SENP3, SERPINF1, SETD1A, SETD5, SF1, SF3B1, SGK1, SH2B3, SH2D2A, SH2D3A, SH3BP5, SH3BP5L, SH3PXD2B, SH3RF1, SHOX2, SIGLEC10, SIN3B, SIPA1L1, SIRT1,
SIRT6, SLC12A5, SLC2A6, SLC30A6, SLC41A1, SLC45A4, SLC4A2, SLC61A1, SLC9A9, SLCO2B1, SLX4, SMARCC1, SMARCC2, SMC4, SMG5, SNRPA1, SNX15, SNX19, SON, SOWAHC, SOX10, SOX13, SOX5, SP3, SPAG9,
SPATA2L, SPEG, SPI1, SPINDOC, SPTBN2, SRCAP, SRRM2, SRSF1, SRSF2, SRSF8, SSBP3, STK11IP, STRN3, STX4, SULT2B1, SUPT5H, SUZ12, SYDE1, SYDE2, SYNJ2, SYNM, SYNPO2, SYTL5, SZRD1, SZT2,
TACC2, TAF1D, TAF4, TAOK2, TASOR, TASOR2, TBC1D10B, TBC1D12, TBX2, TBX3, TCF3, TEAD1, TEP1, TFCP2, TFRC, TGFB1I1, TGIF2, TIMELESS, TJAP1, TJP1, TJP2, TLCD2, TMEM164, TMEM259, TMEM79,
TMEM94, TMF1, TMUB1, TNIP1, TNK1, TNS1, TOMM22, TP53BP1, TP53BP2, TPRN, TRERF1, TRIM16, TRIM56, TRIO, TRIP10, TRMT10A, TRPM4, TRPS1, TSC22D4, TSR3, TTN, TUT1, UBE2O, UBE2R2, UBXN1,
UBXN2B, UCK1, USF2, USP24, USP36, USP42, USP51, USP54, USPL1, VASH1, VASP, VAX2, VHL, VPS13A, VPS35, VPS4B, VSIR, WAC, WAS, WDR11, WDR44, WDR62, WEE1, WIPF2, WIPF3,
WTIP, XPC, XRCC1, YTHDC2, ZBTB16, ZBTB7B, ZC3H11A, ZC3H18, ZCCHC8, ZCWPW1, ZFAT, ZFC3H1, ZFHX3, ZFHX4, ZFP36, ZFYVE28, ZHX1, ZMYM2, ZMYM3, ZNF142, ZNF165, ZNF219, ZNF276, ZNF385A, ZNF496,
ZNF512B, ZNF513, ZNF521, ZNF526, ZNF608, ZNF609, ZNF629, ZNF687, ZNF750, ZNF768, ZRANB3, ZSWIM8
